Organism: Gallus gallus
Source: Gene Ontology annotations
Aspect: biological process
Evidence codes: IBA biological aspect of ancestor; IEA electronic annotation

Genes annotated directly (2):
- HAVCR (hepatitis A virus cellular receptor homolog): involved in, IBA
- TIMD4 (T cell immunoglobulin and mucin domain containing 4): involved in, IBA

Genes annotated directly: involved in, IEA (8):
A0A8V0XYT9, GAS6, ITGAV, ITGB3, MFGE8, NR1H3, RARA, TGM2

Further genes annotated to more specific terms (10):
ANXA1, BECN1, MEGF10, RAC1, SCARB1, THBS1, XKR4, XKR6, XKR7, XKR8

GO term: apoptotic cell clearance
The recognition and removal of an apoptotic cell by a neighboring cell or by a phagocyte.
Identifier: GO:0043277
Synonyms: apoptotic cell removal; efferocytosis; programmed cell clearance
Parent terms: is a phagocytosis
Child terms with annotated genes: engulfment of apoptotic cell (9); recognition of apoptotic cell (1); neutrophil clearance (2)
